Organism: Homo sapiens
Source: miEAA, MirGeneDB node family precursor

microRNAs (3):
- hsa-mir-103a-1
- hsa-mir-103a-2
- hsa-mir-107

microRNA set: Deuterostomia
